GO term: ADP-D-ribose binding
Species: Bos taurus
Database: Gene Ontology annotations
Description: Binding to ADP-D-ribose, an ADP-aldose having ribose as the aldose fragment.
Identifier: GO:0072570
Parent terms: is a anion binding; is a carbohydrate derivative binding; is a nucleoside phosphate binding; is a heterocyclic compound binding
Child terms with annotated genes: mono-ADP-D-ribose binding (1)
Aspect: molecular function
Evidence codes: IEA electronic annotation

Genes annotated directly (1):
- PARP9 (poly(ADP-ribose) polymerase family member 9): enables, IEA

Further genes annotated to more specific terms (1):
TRPM2
